Curated Gene Ontology annotations of one organism
Evidence codes: EXP inferred from experiment; IDA direct assay; IMP mutant phenotype; IPI physical interaction; ISS sequence or structural similarity

cell-cell adhesion (biological process, GO:0098609)
- Q9U8W8 (Techylectin-5A): involved in, IDA PMID:10468566
- Q9U8W7 (Techylectin-5B): involved in, IDA PMID:10468566

defense response to Gram-negative bacterium (biological process, GO:0050829)
- P80957 (Big defensin): involved in, IMP PMID:8586631

defense response to Gram-positive bacterium (biological process, GO:0050830)
- P80957: involved in, IMP PMID:8586631

defense response to fungus (biological process, GO:0050832)
- P80957: involved in, IMP PMID:8586631

hemolymph coagulation (biological process, GO:0042381)
- Q27081 (Clotting factor B): involved in, IDA PMID:3512266
- Q27083 (Clotting factor G beta subunit): involved in, IDA PMID:7822328
- P21902 (Proclotting enzyme): involved in, IDA PMID:7822328; involved in, IDA PMID:3512266
- Q27082 (Clotting factor G alpha subunit): involved in, IDA PMID:7822328
- P28175 (Clotting factor C): involved in, IDA PMID:3512266

negative regulation of serine-type endopeptidase activity (biological process, GO:1900004)
- Q94823 (Intracellular coagulation inhibitor 3): involved in, IDA PMID:8798603
- Q27085 (Intracellular coagulation inhibitor 1): involved in, IDA PMID:8276848
- Q27086 (Intracellular coagulation inhibitor 2): involved in, IDA PMID:7822328; involved in, IDA PMID:7822280

protein processing (biological process, GO:0016485)
- Q27081: involved in, IDA PMID:4030738
- Q27083: involved in, IDA PMID:7822328; involved in, IDA PMID:8798603
- P21902: involved in, IDA PMID:7822328; involved in, IDA PMID:7822280; involved in, IDA PMID:8798603
- P28175: involved in, IDA PMID:7822280; involved in, IDA PMID:3512266; involved in, IDA PMID:8798603

carbohydrate binding (molecular function, GO:0030246)
- Q9U8W8: enables, IDA PMID:10468566
- Q9U8W7: enables, IDA PMID:10468566

endopeptidase activity (molecular function, GO:0004175)
- Q27081: enables, IDA PMID:4030738

protein binding (molecular function, GO:0005515)
- Q27083: enables, IPI with UniProtKB:Q27082 PMID:7822328; enables, IPI with UniProtKB:Q94823 PMID:8798603
- P21902: enables, IPI with UniProtKB:Q27086 PMID:7822280
- Q94823: enables, IPI with UniProtKB:Q27083 PMID:8798603
- Q27085: enables, IPI with UniProtKB:P28175 PMID:8276848
- Q27082: enables, IPI with UniProtKB:Q27083 PMID:7822328
- Q27086: enables, IPI with UniProtKB:P28175 PMID:7822280; enables, IPI with UniProtKB:P21902 PMID:7822280
- P28175: enables, IPI with UniProtKB:Q27086 PMID:7822280; enables, IPI with UniProtKB:Q27085 PMID:8276848

serine-type endopeptidase activity (molecular function, GO:0004252)
- Q27083: enables, IDA PMID:8798603
- P21902: enables, IDA PMID:7822280; enables, IDA PMID:8798603
- P28175: enables, IDA PMID:7822280; enables, IDA PMID:3512266; enables, IDA PMID:8798603

serine-type endopeptidase inhibitor activity (molecular function, GO:0004867)
- Q94823: enables, IDA PMID:8798603
- Q27085: enables, IDA PMID:8276848
- Q27086: enables, IDA PMID:7822328; enables, IDA PMID:7822280

serine-type peptidase activity (molecular function, GO:0008236)
- Q27083: enables, IDA PMID:7822328
- P21902: enables, IDA PMID:7822328

extracellular region (cellular component, GO:0005576)
- P21902: located in, EXP PMID:2266134
- Q94823: located in, ISS
- Q27085: located in, ISS
- Q27086: located in, EXP PMID:7822280
- P80957: located in, IDA PMID:9165083; located in, IDA PMID:8586631; located in, IDA PMID:8282718

secretory granule (cellular component, GO:0030141)
- Q27086: located in, IDA PMID:7822280

serine-type endopeptidase complex (cellular component, GO:1905370)
- Q27082: part of, IDA PMID:7822328

Organism: Tachypleus tridentatus
